# spondylocarpotarsal synostosis syndrome

Organism: Xenopus laevis
Source: Alliance of Genome Resources disease annotations
Evidence codes: IEA electronic annotation

A bone development disease that is characterized by postnatal progressive vertebral fusions frequently manifesting as block vertebrae, contributing to an undersized trunk and a disproportionate short stature, scoliosis, lordosis, carpal and tarsal synostosis, with club feet and a mild facial dysmorphism, and that has material basis in autosomal recessive inheritance of homozygous or compound heterozygous mutation in the filamin B (FLNB) gene on chromosome 3p14.3.

Associated genes (1):
- flnb.L (filamin B L homeolog): implicated via orthology, IEA based on FLNB (Hsa)

Identifier: DOID:0090116
Synonyms: congenital scoliosis with unilateral unsegmented bar; congenital synspondylism; SCT; SCT syndrome; spondylocarpotarsal syndrome; spondylocarpotarsal synostosis
Parent terms: is a autosomal recessive disease; is a scoliosis; is a synostosis; is a syndrome; is a Multiple Abnormalities
